# cardiac atrium formation

Organism: Gallus gallus
Source: Gene Ontology annotations
Aspect: biological process
Evidence codes: IEA electronic annotation

The developmental process pertaining to the initial formation of a cardiac atrium from unspecified parts. A cardiac atrium receives blood from a vein and pumps it to a cardiac ventricle.

Genes annotated directly (1):
- BMP2 (bone morphogenetic protein 2): involved in, IEA

Identifier: GO:0003210
Parent terms: is a cardiac chamber formation; part of cardiac atrium morphogenesis
